Set: calcineurin-NFAT signaling cascade
Species: Homo sapiens
Database: Harmonizome dataset GO Biological Process Annotations 2025
Description: Any intracellular signal transduction in which the signal is passed on within the by activation of a member of the NFAT protein family as a consequence of NFAT dephosphorylation by Ca(2+)-activated calcineurin. The cascade begins with calcium-dependent activation of the phosphatase calcineurin. Calcineurin dephosphorylates multiple phosphoserine residues on NFAT, resulting in the translocation of NFAT to the nucleus. The cascade ends with regulation of transcription by NFAT. The calcineurin-NFAT cascade lies downstream of many cell surface receptors, including G-protein coupled receptors (GPCRs) and receptor tyrosine kinases (RTKs) that signal to mobilize calcium ions (Ca2+). (Gene Ontology, GO_0033173)
Link: http://amigo.geneontology.org/amigo/term/GO:0033173
Set type: biological process
Association: gene-biological process associations from curated gene annotations
Measurement: association by literature curation

Genes (14):
ADGRB2, AKAP5, LACRT, NFAM1, NFAT5, NFATC1, NFATC2, NFATC3, NFATC4, ORAI1, PPP3CA, PPP3CB, PPP3CC, PPP3R1
